Organism: Homo sapiens
Source: DSigDB
Evidence: approved drug, PubChem bioassay activity

Targets (11):
- CHRM1 (cholinergic receptor muscarinic 1)
- CHRM4 (cholinergic receptor muscarinic 4)
- CHRM5 (cholinergic receptor muscarinic 5)
- DRD2 (dopamine receptor D2)
- DRD3 (dopamine receptor D3)
- GLP1R (glucagon like peptide 1 receptor): Potency 3.9811 uM
- IL1B (interleukin 1 beta)
- KCNH2 (potassium voltage-gated channel subfamily H member 2): Potency 19.9526 uM
- PLCG1 (phospholipase C gamma 1)
- SLC6A2 (solute carrier family 6 member 2): Ki 0.0008 uM
- TDP1 (tyrosyl-DNA phosphodiesterase 1): Potency 25.929 uM

Compound: Desipramine hydrochloride
